# thromboembolism, venous

Organism: Homo sapiens
Source: Harmonizome dataset GAD Gene-Disease Associations
Set type: disease
Association: gene-disease associations curated from genetic association studies
Measurement: genetic association by data aggregation from genome-wide association and other genetic association studies

disease cluster belonging to disease group cardiovascular (Genetic Association Database)

Genes (19):
- SERPINE1 (serpin family E member 1)
- ZP1 (zona pellucida glycoprotein 1)
- HABP2 (hyaluronan binding protein 2)
- PLAT (plasminogen activator, tissue type)
- F8 (coagulation factor VIII)
- NOS3 (nitric oxide synthase 3)
- FGA (fibrinogen alpha chain)
- MTRR (5-methyltetrahydrofolate-homocysteine methyltransferase reductase)
- THBD (thrombomodulin)
- PROCR (protein C receptor)
- F5 (coagulation factor V)
- TFPI (tissue factor pathway inhibitor)
- ABO (ABO, alpha 1-3-N-acetylgalactosaminyltransferase and alpha 1-3-galactosyltransferase)
- MTR (5-methyltetrahydrofolate-homocysteine methyltransferase)
- AHCY (adenosylhomocysteinase)
- VWF (von Willebrand factor)
- F2 (coagulation factor II, thrombin)
- MTHFR (methylenetetrahydrofolate reductase)
- ITGB3 (integrin subunit beta 3)
